microRNA set: NONHSAG003236
Species: Homo sapiens
Database: miEAA, NPInter mature

microRNAs (11):
hsa-miR-196b-3p, hsa-miR-6835-3p, hsa-miR-362-5p, hsa-miR-141-3p, hsa-miR-582-3p, hsa-miR-378h, hsa-miR-5688, hsa-miR-329-3p, hsa-miR-377-3p, hsa-miR-200a-5p, hsa-miR-330-3p
